Organism: Mus musculus
Source: Mouse Genome Informatics, Mammalian Phenotype annotations of single-gene genotypes

Genes whose perturbation gives this phenotype (3):
- Morc2a (microrchidia 2A): Morc2a<em1(IMPC)Wtsi>/Morc2a<em1(IMPC)Wtsi>
- Psph (phosphoserine phosphatase): Psph<tm1a(EUCOMM)Hmgu>/Psph<tm1a(EUCOMM)Hmgu>
- Brd2 (bromodomain containing 2): Brd2<em1(IMPC)Wtsi>/Brd2<em1(IMPC)Wtsi>

Further genes annotated to more specific terms (2):
Myf5, Pitx2

Phenotype: absent eye muscles
absence of the muscles of the eye
Identifier: MP:0013929
Parent terms: is a abnormal eye muscle morphology
Child terms with annotated genes: absent extraocular muscles (2)
